# MAPK12 (mitogen-activated protein kinase 12)

Organism: Homo sapiens
Source: KEA3, PTMsigDB library
Content: substrates from PTMsigDB

Substrates (8):
- CCND3 (cyclin D3)
- CTNNB1 (catenin beta 1)
- DLG1 (discs large MAGUK scaffold protein 1)
- HSF1 (heat shock transcription factor 1)
- HTRA2 (HtrA serine peptidase 2)
- MAPK12 (mitogen-activated protein kinase 12)
- MAPT (microtubule associated protein tau)
- PTPN3 (protein tyrosine phosphatase non-receptor type 3)
